# clozapine

Organism: Mus musculus
Source: DrugCentral

Targets (9):
- Drd2 (dopamine receptor D2): pIC50 6.54; gpcr
- Hrh4 (histamine receptor H4): antagonist; pKi 5.5; gpcr
- Htr1a (5-hydroxytryptamine (serotonin) receptor 1A): pIC50 5.7; gpcr
- Htr2a (5-hydroxytryptamine (serotonin) receptor 2A): pIC50 7.55; gpcr
- Htr2b (5-hydroxytryptamine (serotonin) receptor 2B): pIC50 7.55; gpcr
- Htr2c (5-hydroxytryptamine (serotonin) receptor 2C): pIC50 7.55; gpcr
- Htr3a (5-hydroxytryptamine (serotonin) receptor 3A): pKi 7.49; ion channel
- Htr5a (5-hydroxytryptamine (serotonin) receptor 5A): antagonist; pKi 5.3; gpcr
- Htr7 (5-hydroxytryptamine (serotonin) receptor 7): antagonist; pKi 7.4; gpcr
